# Common Variable Immunodeficiency 15

Organism: Rattus norvegicus
Source: Rat Genome Database disease ontology annotations
Evidence codes: ISO sequence orthology

An autosomal dominant immunologic disorder characterized by the onset of severe recurrent infections in infancy or early childhood. Caused by heterozygous mutation in the SEC61A1 gene on chromosome 3q21.

Genes annotated directly (6):
- Sash3 (SAM and SH3 domain containing 3): ISO from ClinVar PMID:25741868
- Myo9a (myosin IXA): ISO from ClinVar
- Pik3ca (phosphatidylinositol-4,5-bisphosphate 3-kinase, catalytic subunit alpha): ISO from ClinVar
- Sec61a1 (SEC61 translocon subunit alpha 1): ISO from OMIM; ISO from ClinVar PMID:25741868
- Rhog (ras homolog family member G): ISO from ClinVar PMID:9614181
- Ret (ret proto-oncogene): ISO from ClinVar

Identifier: DOID:9007541
Synonyms: CVID15
Parent terms: is a common variable immunodeficiency
